# FOXG1 disorder

Organism: Homo sapiens
Source: GenCC gene-disease validity submissions

Genes (1):
- FOXG1 (forkhead box G1): definitive (autosomal dominant, ClinGen) PMID:7605629 PMID:16941454; definitive (autosomal dominant, G2P) PMID:18571142 PMID:19564653; strong (autosomal dominant, PanelApp Australia) PMID:18571142 PMID:30842224; supportive (autosomal dominant, Orphanet) PMID:31454984

Identifier: MONDO:0100040
